Set: HP_ABNORMAL_INNER_EAR_MORPHOLOGY
Species: Homo sapiens
Database: MSigDB 2026.2.Hs, Human Phenotype Ontology
Description: Abnormal inner ear morphology. A structural anomaly of the internal part of the ear. [https://orcid.org/0000-0002-0736-9199]
Exact source: HP:0011390

Members (82):
- ABCC1 (ATP binding cassette subfamily C member 1 (ABCC1 blood group))
- AHDC1 (AT-hook DNA binding motif containing 1)
- AIFM1 (apoptosis inducing factor mitochondria associated 1)
- AKT1 (AKT serine/threonine kinase 1)
- ANKH (ANKH inorganic pyrophosphate transport regulator)
- ARSG (arylsulfatase G)
- ATP6V1B1 (ATPase H+ transporting V1 subunit B1)
- BRAF (B-Raf proto-oncogene, serine/threonine kinase)
- CBL (Cbl proto-oncogene)
- CCDC50 (coiled-coil domain containing 50)
- CDH23 (cadherin related 23)
- CEP78 (centrosomal protein 78)
- CHD7 (chromodomain helicase DNA binding protein 7)
- CHN1 (chimerin 1)
- CLRN1 (clarin 1)
- COCH (cochlin)
- COL4A6 (collagen type IV alpha 6 chain)
- DDX11 (DEAD/H-box helicase 11)
- DHRSX (dehydrogenase/reductase X-linked)
- DOT1L (DOT1 like histone lysine methyltransferase)
- EBF3 (EBF transcription factor 3)
- ESPN (espin)
- ESRP1 (epithelial splicing regulatory protein 1)
- EYA1 (EYA transcriptional coactivator and phosphatase 1)
- FGF3 (fibroblast growth factor 3)
- FGFR2 (fibroblast growth factor receptor 2)
- FGFR3 (fibroblast growth factor receptor 3)
- FOXI1 (forkhead box I1)
- FOXP2 (forkhead box P2)
- GREB1L (GREB1 like retinoic acid receptor coactivator)
- HAAO (3-hydroxyanthranilate 3,4-dioxygenase)
- HARS1 (histidyl-tRNA synthetase 1)
- HRAS (HRas proto-oncogene, GTPase)
- KCNJ10 (potassium inwardly rectifying channel subfamily J member 10)
- KDM6A (lysine demethylase 6A)
- KMT2D (lysine methyltransferase 2D)
- KRAS (KRas proto-oncogene, GTPase)
- LZTR1 (leucine zipper like post translational regulator 1)
- MAFB (MAF bZIP transcription factor B)
- MAP3K7 (mitogen-activated protein kinase kinase kinase 7)
- MRAS (muscle RAS oncogene homolog)
- MT-TS2 (mitochondrially encoded tRNA serine 2 (AGU/C))
- MYO7A (myosin VIIA)
- NDP (norrin cystine knot growth factor NDP)
- NEUROG1 (neurogenin 1)
- NRAS (NRAS proto-oncogene, GTPase)
- ORC1 (origin recognition complex subunit 1)
- OTX2 (orthodenticle homeobox 2)
- PCDH15 (protocadherin related 15)
- PEX6 (peroxisomal biogenesis factor 6)
- PI4KB (phosphatidylinositol 4-kinase beta)
- POLR1B (RNA polymerase I subunit B)
- POLR1C (RNA polymerase I and III subunit C)
- POLR1D (RNA polymerase I and III subunit D)
- POU3F4 (POU class 3 homeobox 4)
- PRRX1 (paired related homeobox 1)
- PTPN11 (protein tyrosine phosphatase non-receptor type 11)
- RAF1 (Raf-1 proto-oncogene, serine/threonine kinase)
- RASA2 (RAS p21 protein activator 2)
- RIT1 (Ras like without CAAX 1)
- RRAS (RAS related)
- RRAS2 (RAS related 2)
- SALL4 (spalt like transcription factor 4)
- SEMA3E (semaphorin 3E)
- SETBP1 (SET binding protein 1)
- SIX1 (SIX homeobox 1)
- SIX5 (SIX homeobox 5)
- SLC26A4 (solute carrier family 26 member 4)
- SOS1 (SOS Ras/Rac guanine nucleotide exchange factor 1)
- SOS2 (SOS Ras/Rho guanine nucleotide exchange factor 2)
- SOX10 (SRY-box transcription factor 10)
- SPRED2 (sprouty related EVH1 domain containing 2)
- SRCAP (Snf2 related CREBBP activator protein)
- TCOF1 (treacle ribosome biogenesis factor 1)
- THOC1 (THO complex subunit 1)
- TIMM8A (translocase of inner mitochondrial membrane 8A)
- TRRAP (transformation/transcription domain associated protein)
- TWIST1 (twist family bHLH transcription factor 1)
- USH1C (USH1 protein network component harmonin)
- USH1G (USH1 protein network component sans)
- USP48 (ubiquitin specific peptidase 48)
- ZSCAN10 (zinc finger and SCAN domain containing 10)
